Set: hsa-miR-4740-5p
Species: Homo sapiens
Database: Harmonizome dataset TargetScan Predicted Nonconserved microRNA Targets
Link: http://www.targetscan.org/cgi-bin/targetscan/vert_70/targetscan.cgi?mirg=hsa-miR-4740-5p
Set type: microRNA
Association: target gene-microRNA associations predicted using nonconserved miRNA seed sequences
Measurement: association by computational motif search

Genes (321):
DUSP13B, CYP7B1, SPTLC2, WSB2, ENOPH1, MSR1, GABRP, GARIN5A, FOXE1, CCDC62, ADAMDEC1, RBMS3, AHCTF1, WDR41, LIX1L, PSMA1, CCL11, MYO5B, EPB41L3, NAPEPLD, PDE11A, ALG10, STAM2, RDH10, RP1L1,
IL33, ZNF705A, SGO1, BMPER, KRT24, GLO1, RER1, EHD4, S1PR1, PSMA5, IQCJ, CAB39, P2RX2, ZPLD1, AMT, MAP4, ABCC4, KCNA1, EXO5, TDRP, EYA2, CREB5, AIDA, ITIH4, GPR156,
CFL2, NFS1, PPP1R12B, ZHX1, EIF5A2, SGCZ, TM6SF2, POLR1D, SYK, TYW2, COQ5, YRDC, ZNF41, MAP2, UBE2L6, BAIAP2L1, ALKBH1, SLC38A2, SLC1A4, BRD9, ZNF84, GOLGA7B, ZNF275, ZNF561, AGK,
RHOBTB3, ACLY, JPH3, PRDM10, SHROOM2, AHSA1, REST, ACTR6, CNOT6L, NTM, NRG4, PLB1, FCRL1, PDE4D, LST1, SYCE1, TSR1, FAM120C, CD180, RHOB, MED13L, RBFOX2, SLC22A1, NRXN1, SNAP25,
PNLDC1, CYYR1, ALKBH8, ASB4, POLA2, GLRA3, PHYHIP, CFAP74, GSDMC, PLEK, APOC2, NUP62, MFF, GPR68, BRIP1, SLC25A34, WASL, FBXO4, ABCC12, TMEM175, NPAT, CDK20, ANKRD6, SLC4A10, IL2RB,
TRIM14, IKZF4, PRDM2, RNF4, DGKE, CASTOR3P, TPM4, NECAP2, SYNGR1, FLT1, MICB, ARAP2, PKD2, LRRC75A, PRRT1, PLEKHA2, CDIP1, ADORA1, CA5B, CCDC42, C5orf22, NKAP, FCRLB, VWA1, PEX39,
P2RX6, FAM117A, FUT4, NTRK2, LPAR3, INKA2, ZXDA, KCNQ4, TRDN, RAB26, RAP2C, KLC4, NR1D2, GBP2, SMO, ZNF611, RAG1, ZCCHC24, LEMD3, EFHD2, IL36RN, MUC2, CD5, STPG1, SEMA6D,
NYNRIN, TEK, CEBPA, TNPO3, MFSD12, IL17RE, SPSB4, HCLS1, FAM167A, TPM1, PRLR, NKX2-4, UBE2N, ING3, SLC5A8, FOXC1, LUC7L2, IRX6, ZNF813, NOTUM, ABCG1, RIOX2, THSD4, RGS11, SH2D4A,
UBR5, HSD17B13, FAT1, PTAR1, BRD4, ZNF655, ZBTB34, BTBD8, GDAP1L1, CXCR2, WNT5A, IL10RA, MARVELD1, UBQLN4, ZNF627, FBXO25, DLG5, PDCD10, ZNF177, ATP8B4, DNMT3A, EIF2B1, SULT1C4, GNG4, KRTCAP3,
ZNF559-ZNF177, RFX2, TIMCC, EIF2B3, PCYT1B, GATC, COPS3, SPG11, TMEM200A, EFNB2, TTLL6, C16orf46, PHF14, SLC4A1, SIRAL2, WWC3, JADE3, SCP2, CLCN3, POGLUT1, EEF1AKMT3, LECT2, SPDYA, GIPC2, GYS1,
ARID4A, TFPI, OPA1, COX19, FAM76B, EXTL2, HPS5, PHC1, WBP1L, ZSCAN29, NIP7, ADAMTS18, NFAM1, LANCL1, LIMD1, GUCD1, TKT, KCNIP4, ZNF573, TOMM40, SUMF2, C2CD4A, PLEKHB1, GABRA1, FREM1,
NIPAL2, LPGAT1, TCAIM, TSPAN3, PAAF1, PFKFB2, RND2, LTBP2, ACAP2, TTC38, TMC1, PLAGL2, MRGPRX2, EPS8L3, POLQ, MESP2, LGI2, PCGF5, CHRNA5, IFNW1, CBY1, ASB5, FGFBP3, MYOM3, FKBP10,
TCL1B, PPP2R2D, ARHGAP31, ANGPTL1, PRPF3, UBE2Q2, PRICKLE1, TMEM167B, ZNF541, SH2B3, TPP1, MTMR11, TGIF2LX, DDTL, ATP5MC3, PTPRF, ZBTB8B, RIMS2, PAFAH2, ZNF107, RFT1
